# Ocular Motility Disorders

Organism: Homo sapiens
Source: DisGeNET, all sources
Class: Disease or Syndrome

Score below 0.1, mostly text-mined (9):
- KIF21A (kinesin family member 21A)
- CACNA1A (calcium voltage-gated channel subunit alpha1 A)
- TUBB3 (tubulin beta 3 class III)
- ADCY5 (adenylate cyclase 5)
- AHR (aryl hydrocarbon receptor)
- CHN1 (chimerin 1)
- SALL4 (spalt like transcription factor 4)
- TUBB2B (tubulin beta 2B class IIb)
- COMETT (cytosolic oncogenic antisense to MET transcript)

UMLS: C0028850
